GO0060510 type ii pneumocyte differentiation
Homo sapiens, miEAA, miRWalk GO mature

microRNAs (28):
- hsa-let-7b-5p
- hsa-let-7f-5p
- hsa-miR-1-3p
- hsa-miR-124-3p
- hsa-miR-128-3p
- hsa-miR-130b-3p
- hsa-miR-140-5p
- hsa-miR-181a-5p
- hsa-miR-181b-5p
- hsa-miR-181c-5p
- hsa-miR-181d-5p
- hsa-miR-183-5p
- hsa-miR-192-5p
- hsa-miR-193b-3p
- hsa-miR-19b-3p
- hsa-miR-200a-3p
- hsa-miR-20a-5p
- hsa-miR-21-5p
- hsa-miR-27a-3p
- hsa-miR-335-5p
- hsa-miR-34a-5p
- hsa-miR-365a-3p
- hsa-miR-375-3p
- hsa-miR-744-5p
- hsa-miR-92a-3p
- hsa-miR-92b-3p
- hsa-miR-93-5p
- hsa-miR-98-5p
